Organism: Homo sapiens
Source: miEAA, miRPathDB GO Biological process mature

microRNAs (23):
hsa-miR-6739-5p, hsa-miR-1255b-5p, hsa-miR-26a-5p, hsa-miR-29b-3p, hsa-miR-143-3p, hsa-miR-26b-5p, hsa-miR-6074, hsa-miR-892b, hsa-miR-451a, hsa-miR-199a-3p, hsa-miR-3153, hsa-miR-221-3p, hsa-miR-524-5p, hsa-miR-203a-3p, hsa-miR-140-5p, hsa-miR-302a-5p, hsa-miR-17-5p, hsa-miR-4328, hsa-miR-29a-3p, hsa-miR-6733-5p, hsa-miR-1255a, hsa-miR-19a-3p, hsa-miR-152-3p

microRNA set: positive regulation of vascular smooth muscle cell proliferation
